GO term: menadiol geranylgeranyltransferase activity
Species: Macaca mulatta
Database: Gene Ontology annotations
Description: Catalysis of the reaction: menadiol + (2E,6E,10E)-geranylgeranyl diphosphate = menaquinol-4 + diphosphate.
Identifier: GO:0120566
Parent terms: is a prenyltransferase activity
Aspect: molecular function
Evidence codes: IEA electronic annotation

Genes annotated directly (1):
- UBIAD1 (UbiA prenyltransferase domain containing 1): enables, IEA
